GOBP_PROTEIN_OXIDATION
Mus musculus, MSigDB 2026.2.Mm, GO biological process

protein oxidation

Exact source: GO:0018158

Members (9):
Apoa1, Apoa2, Blvra, Gpx1, Lox, Loxl2, Loxl3, Naglu, Sumf1
